# Deposition of new CENP-A-containing nucleosomes at the centromere

Organism: Homo sapiens
Source: Enrichr library BioPlanet 2019
Set type: genes taking part in a curated pathway
Resource: https://tripod.nih.gov/bioplanet/

Genes (45):
- CENPA (centromere protein A)
- CENPH (centromere protein H)
- CENPI (centromere protein I)
- CENPK (centromere protein K)
- CENPN (centromere protein N)
- CENPO (centromere protein O)
- CENPP (centromere protein P)
- CENPQ (centromere protein Q)
- CENPU (centromere protein U)
- H2AB1 (H2A.B variant histone 1)
- H2AC14 (H2A clustered histone 14)
- H2AC18 (H2A clustered histone 18)
- H2AC20 (H2A clustered histone 20)
- H2AC4 (H2A clustered histone 4)
- H2AC6 (H2A clustered histone 6)
- H2AC7 (H2A clustered histone 7)
- H2AX (H2A.X variant histone)
- H2AZ1 (H2A.Z variant histone 1)
- H2BC1 (H2B clustered histone 1)
- H2BC11 (H2B clustered histone 11)
- H2BC12 (H2B clustered histone 12)
- H2BC12L (H2B clustered histone 12 like)
- H2BC13 (H2B clustered histone 13)
- H2BC14 (H2B clustered histone 14)
- H2BC15 (H2B clustered histone 15)
- H2BC17 (H2B clustered histone 17)
- H2BC21 (H2B clustered histone 21)
- H2BC26 (H2B clustered histone 26)
- H2BC3 (H2B clustered histone 3)
- H2BC4 (H2B clustered histone 4)
- H2BC5 (H2B clustered histone 5)
- H2BC9 (H2B clustered histone 9)
- H4C1 (H4 clustered histone 1)
- HJURP (Holliday junction recognition protein)
- ITGB3BP (integrin subunit beta 3 binding protein)
- KNL1 (kinetochore scaffold 1)
- MIS18A (MIS18 kinetochore protein A)
- MIS18BP1 (MIS18 binding protein 1)
- NPM1 (nucleophosmin 1)
- OIP5 (Opa interacting protein 5)
- RBBP4 (RB binding protein 4, chromatin remodeling factor)
- RBBP7 (RB binding protein 7, chromatin remodeling factor)
- RSF1 (remodeling and spacing factor 1)
- RUVBL1 (RuvB like AAA ATPase 1)
- SMARCA5 (SNF2 related chromatin remodeling ATPase 5)
